GO term: lipid chaperone activity
Species: Rattus norvegicus
Database: Gene Ontology annotations
Description: Binding to a lipid and delivering it to an acceptor protein, including enzymes, nuclear receptors, and other lipid-binding proteins. The lipid may be presented while bound to the chaperone for enzymatic modification or signaling, or fully transferred to the acceptor protein.
Identifier: GO:7770043
Parent terms: is a lipid carrier activity
Aspect: molecular function
Evidence codes: IEA electronic annotation; ISO sequence orthology

Genes annotated directly (2):
- Gm2a (ganglioside GM2 activator): enables, IEA; ISO
- Psap (prosaposin): enables, ISO
